chr9 126099461 126105326
Sus scrofa, miEAA, miRBase Cluster precursor

microRNAs (2):
- ssc-mir-199a-1
- ssc-mir-214
